Gene list: Charcot-Marie-Tooth disease
Species: Homo sapiens
Database: Enrichr library Rare Diseases AutoRIF ARCHS4 Predictions
Set type: genes associated with a disease
Resource: https://amp.pharm.mssm.edu/geneshot/

Genes (200):
YKT6, ARFGAP1, LSS, ARL8A, SREBF2, PDXK, CEP170B, PES1, ANKRD52, RNF187, EIF4H, BOK, CDC42BPB, NOP9, DAB2IP, EIF3B, RPTOR, VCP, MLLT1, UBA1, ACO2, AP3D1, NFE2L1, PTPA, SCAF1,
HDLBP, CAPNS1, HCN2, CMTR1, CTNNA1, DNAJB2, CCAR2, BSG, AP2B1, SBF1, ARF3, BCL2L2, PIP5K1C, ADIPOR2, CLCN7, NACC1, DVL1, PPP3R1, SLC4A2, SCRIB, ITPK1, ZC3H7B, PTPN11, MFN2, STRN4,
NUCB1, GIT1, ANAPC2, SUPT5H, DVL3, SDF4, ABCA2, GNB1, KHSRP, INPPL1, MAFG, ATP2A2, LRRC59, AGAP3, GANAB, XAB2, NOMO1, PRPF8, MGAT4B, CTIF, RANGAP1, BCAR1, REXO1, KLC2, PI4KA,
USP5, DDB1, YWHAG, NCS1, PSMD3, SPTAN1, PPP1R12C, CLPTM1, GNB2, DCTN1, SKI, PLOD3, PRNP, PYGB, NIBAN2, NDST1, SEC61A1, INF2, MPRIP, RUSF1, HYOU1, WBP2, RALGDS, FAM168B, ARHGAP35,
SQSTM1, GNL1, PIEZO1, TMEM63B, ATXN2L, MAP4, SENP3, NCOR2, NOMO2, GCN1, PRRC2A, CLUH, TFE3, VARS1, TOLLIP, APP, GRINA, GPR107, PLXNB2, MYO1C, LAMP1, RAD23B, BLTP2, TPD52L2, PLXNB3,
ABR, RAB35, CIC, TBC1D9B, AKT1S1, FLII, PTPN23, EIF4G1, MTSS2, PLEKHM2, HIRA, SH3BP5L, TOM1L2, SMG5, GTF3C1, ARHGEF11, HK1, CENPB, HMGXB3, SLC27A4, ARHGEF2, DNAJC5, MAPKAPK2, AARS1, CD81,
MOGS, COPG1, NELFB, ATXN7L3, IGSF8, MINK1, PRKCSH, ZDHHC5, SEC16A, UBR4, AP2M1, SUPT6H, LONP1, GDI1, UPF1, TAOK2, NACC2, CARM1, PKM, BAG6, FBXL19, USP19, PRPF19, GBF1, CNOT12,
KIF1C, CAMTA2, OGDH, SLC39A7, DAPK3, ABL1, SORT1, PNPLA6, KDM5C, ATN1, TMEM184B, PHRF1, NEURL4, TRAF7, U2AF2, INTS1, AKT1, GIPC1, TNPO2, SCYL1, ACAP3, ILRUN, CDK16, ERF, ACTN4
